Organism: Candida parapsilosis CDC317
Source: Gene Ontology annotations
Aspect: biological process
Evidence codes: IEA electronic annotation

Genes annotated directly (2):
- PMC1 (calcium-transporting ATPase): acts upstream of or within, IEA
- PMR1 (Ca(2+)/Mn(2+)-transporting P-type ATPase): acts upstream of or within, IEA

Further genes annotated to more specific terms (3):
CCH1, MID1, FLC2

GO term: calcium ion transmembrane transport
A process in which a calcium ion is transported from one side of a membrane to the other by means of some agent such as a transporter or pore.
Identifier: GO:0070588
Synonyms: calcium ion membrane transport; transmembrane calcium transport
Parent terms: is a calcium ion transport; is a monoatomic cation transmembrane transport
Child terms with annotated genes: calcium ion transmembrane import into cytosol (3)
